Relations of Homo sapiens RPS26P50 in curated interaction databases, through Pathway Commons

RPS26P50 interacts with TUBGCP4 (BioGRID) [PMID 23443559].